Organism: Schizosaccharomyces pombe
Source: PomBase single-locus phenotype annotations

Genes whose perturbation gives this phenotype (3):
- atg11 (autophagy associated protein kinase regulator Atg11): atg11(522-583) (partial_amino_acid_deletion, Not assayed or wild type, Western blot assay) PMID:32909946; atg11(522-552)-LZ (fusion_or_chimera, Not assayed or wild type, Western blot assay) PMID:32909946
- hva22 (ER membrane organization protein, HVA22/TB2/DP1 family protein): hva22delta (deletion, Western blot assay) PMID:37939137
- scs22 (VAMP/synaptobrevin-associated protein family protein): scs22delta (deletion, Western blot assay) PMID:32735772

Phenotype: normal macroautophagy during cellular response to endoplasmic reticulum stress
A cellular process phenotype observed in the vegetative growth phase of the life cycle in which macroautophagy is normal (i.e. indistinguishable from wild type) during a cellular response to endoplasmic reticulum stress.
Identifier: FYPO:0007444
Synonyms: normal macroautophagy during cellular response to endoplasmic reticulum stress during vegetative growth; normal macroautophagy during cellular response to ER stress
Parent terms: is a normal macroautophagy
